# 143B_cell

Organism: Homo sapiens
Source: Enrichr library Jensen TISSUES
Set type: genes or proteins expressed in a tissue or cell type
Resource: http://tissues.jensenlab.org/

Genes (17):
- TMEM243 (transmembrane protein 243)
- COQ4 (coenzyme Q4)
- COQ8A (coenzyme Q8A)
- COQ5 (coenzyme Q5, methyltransferase)
- COQ8B (coenzyme Q8B)
- OVAAL (ovarian adenocarcinoma amplified long non-coding RNA)
- ETFBKMT (electron transfer flavoprotein subunit beta lysine methyltransferase)
- SSBP1 (single stranded DNA binding protein 1)
- DHODH (dihydroorotate dehydrogenase (quinone))
- MTERF1 (mitochondrial transcription termination factor 1)
- RSL1D1 (ribosomal L1 domain containing 1)
- NPTX2 (neuronal pentraxin 2)
- COQ6 (coenzyme Q6, monooxygenase)
- CAPRIN1 (cell cycle associated protein 1)
- COQ9 (coenzyme Q9)
- TIMM44 (translocase of inner mitochondrial membrane 44)
- PLCD4 (phospholipase C delta 4)
